Phenotype: normal protein localization to chromatin
Species: Schizosaccharomyces pombe
Database: PomBase single-locus phenotype annotations
Description: A cell phenotype in which the localization of a protein to chromatin is normal (i.e. indistinguishable from wild type).
Identifier: FYPO:0006163
Synonyms: normal protein localisation to chromatin
Parent terms: is a normal protein localization
Child terms with annotated genes: normal protein localization to chromatin during vegetative growth (101)

Genes whose perturbation gives this phenotype (3):
- clr4 (histone lysine H3-K9 methyltransferase (Suv39) Clr4): clr4delta (deletion, Co-immunoprecipitation experiment) PMID:37400983
- mit1 (SHREC complex ATP-dependent chromatin remodeller Mit1): mit1-I11R (amino_acid_mutation, Not assayed or wild type, Co-immunoprecipitation experiment) PMID:37400983
- shg1 (Set1C complex subunit Shg1): shg1delta (deletion, Western blot assay) PMID:38181050

Further genes annotated to more specific terms (100):
- mre11 (Mre11 nuclease)
- sep1 (DNA-binding forkhead transcription factor Sep1)
- psm3 (cohesin subunit Psm3)
- ago1 (argonaute)
- cdc23 (MCM-associated protein Mcm10)
- atf1 (Atf-CREB family transcription factor Atf1)
- cut3 (condensin complex SMC subunit Smc4)
- set1 (histone H3-K4 methyltransferase Set1)
- mot2 (CCR4-Not complex subunit Mot2)
- pab2 (poly(A)-binding protein Pab2)
- ark1 (aurora kinase)
- mbx1 (DNA-binding transcription factor, MADS-box Mbx1)
- pin1 (peptidyl-prolyl cis-trans isomerase Pin1)
- gad8 (serine/threonine protein kinase (AGC family) Gad8)
- sfh1 (RSC complex subunit Sfh1)
- pcr1 (DNA-binding transcription factor Pcr1)
- cbp1 (ARS-binding protein Cbp1)
- orc2 (origin recognition complex subunit Orc2)
- exg1 (cell wall glucan 1,6-beta-glucosidase Exg1)
- rad9 (checkpoint clamp complex protein Rad9)
- cdc13 (G2/M B-type cyclin Cdc13)
- iec1 (Ino80 complex subunit Iec1)
- rad1 (checkpoint clamp complex protein Rad1)
- msc1 (Swr1 complex histone demethylase subunit Msc1)
- mrc1 (claspin)
- swr1 (Swr1 complex histone chaperone module subunit, SNF2 family ATP-dependent chromatin remodeller Swr1)
- taz1 (telomere length regulator)
- fft3 (protein Fft3)
- lem2 (LEM domain nuclear inner membrane protein Heh1/Lem2)
- rhp18 (postreplication repair E3 ubiquitin-protein ligase)
- rad17 (RFC-like checkpoint protein Rad17)
- scm3 (CENP-A histone chaperone Scm3)
- cds1 (replication checkpoint kinase cds1)
- psc3 (mitotic cohesin complex non-SMC subunit Psc3)
- ies6 (Ino80 complex subunit Les6)
- mus81 (Holliday junction resolvase subunit Mus81)
- mis4 (adherin Mis4)
- epe1 (Jmjc domain-containing protein Epe1)
- hos2 (class 1 histone deacetylase Hos2)
- swi6 (heterochromatin (HP1) family chromodomain protein Swi6)
- res2 (MBF transcription factor complex subunit Res2)
- rad3 (ATR checkpoint kinase Rad3)
- hrp3 (CHD family chromatin remodeller Hrp3)
- hrp1 (CENP-A chaperone, CHD family Hrp1)
- cdc20 (DNA polymerase epsilon catalytic subunit Cdc20)
- csm1 (microtubule-site clamp monopolin complex subunit Csm1/Pcs1)
- top1 (DNA topoisomerase I)
- rad26 (ATR checkpoint kinase regulatory subunit Rad26)
- ams2 (GATA-type transcription factor Ams2)
- iec5 (Ino80 complex subunit Iec5)
- clp1 (Cdc14 family protein phosphatase Clp1)
- cul4 (CLRC complex subunit, cullin 4)
- pof3 (F-box protein Pof3)
- ssl3 (cohesin loading factor Ssl3)
- alm1 (nucleoporin Alm1)
- cdc25 (protein tyrosine phosphatase Cdc25)
- pcn1 (DNA polymerase delta processivity factor)
- clr3 (class 2 histone deacetylase Clr3)
- cnp1 (centromere-specific histone H3 CENP-A)
- chp1 (heterochromatin (HP1) family chromodomain protein Chp1)
- dna2 (DNA replication endonuclease-helicase Dna2)
- cdc45 (DNA replication pre-initiation complex subunit Cdc45)
- rad51 (RecA family recombinase RAD51)
- tor1 (TORC2 serine/threonine protein kinase Tor1)
- cid14 (TRAMP complex poly(A) polymerase subunit Cid14)
- cdk9 (P-TEFb-associated cyclin-dependent protein kinase Cdk9)
- poz1 (protein Poz1)
- leo1 (RNA polymerase II-associated Paf1 complex protein Leo1)
- tfs1 (transcription elongation factor Tfs1)
- set3 (putative histone H3 lysine methyltransferase Set3)
- hus1 (checkpoint clamp complex protein Hus1)
- tas3 (RITS complex subunit 3)
- hht3 (histone H3 h3.3)
- chk1 (protein kinase Chk1)
- spt5 (DSIF transcription elongation factor complex subunit Spt5)
- plo1 (Polo kinase Plo1)
- smc6 (Smc5-6 complex SMC P-loop ATPase subunit Smc6)
- rpt4 (proteasome regulatory subunit Rpt4)
- SPOM_SPAC9G1.08C (phospholipase)
- pob3 (histone H2A-H2B chaperone, FACT complex subunit Pob3)
- rep2 (transcriptional activator MBF subunit Rep2)
- chp2 (heterochromatin (HP1) family chromodomain protein Chp2)
- mis12 (MIS12/MIND complex Mis12)
- caf1 (CCR4-NOT core DEDD family RNase subunit Caf1)
- nuf2 (protein Nuf2)
- wee1 (protein kinase Wee1)
- mcm4 (MCM DNA helicase complex subunit Mcm4)
- hht2 (histone H3 h3.2)
- nht1 (Ino80 complex HMG box subunit Nht1)
- dpb2 (DNA polymerase epsilon catalytic subunit B Dpb2)
- rif1 (telomere length regulator Rif1)
- pli1 (SUMO E3 ligase Pli1)
- htb1 (histone H2B Htb1)
- mlo3 (RNA-binding protein Mlo3)
- sme2 (ncRNA)
- hsk1 (Dbf4(Dfp1)-dependent protein kinase Hsk1)
- eso1 (mitotic cohesin N-acetyltransferase/DNA polymerase eta Eso1 fusion protein)
- sen1 (helicase Sen1)
- dcr1 (dicer)
- cdc2 (cyclin-dependent protein kinase Cdk1/Cdc2)
